Phenotype: coelomic system development variant
Species: Caenorhabditis elegans
Database: WormBase phenotype annotations
Description: Any variation in the progression of the coelomic system over time, from its formation to its mature state compared to control.
Identifier: WBPhenotype:0000618
Parent terms: is a organ system development variant
Child terms with annotated genes: coelomocyte development variant (5); fewer coelomocytes (8); excess coelomocytes (5)

Genes whose perturbation gives this phenotype (3):
- ceh-34 (Homeobox protein ceh-34): (RNAi) WBPaper00033137
- C49A1.11 (ncRNA): (allele) WBPaper00033137
- eya-1 (Protein phosphatase eya-1): (allele) WBPaper00033137

Further genes annotated to more specific terms (10):
- ceh-51 (Homeobox protein ceh-51)
- let-381 (Forkhead box protein F)
- emb-4 (AAA_12 domain-containing protein;DNA2/NAM7 helicase-like C-terminal domain-containing protein;Intron-binding protein aquarius)
- egl-20 (Protein Wnt)
- pop-1 (Protein pop-1)
- sys-1 (Beta-catenin homolog sys-1)
- lit-1 (Serine/threonine kinase NLK)
- mab-5 (Homeobox protein mab-5)
- hlh-1 (Myoblast determination protein 1 homolog)
- wrm-1 (Armadillo repeat-containing protein wrm-1)
